# regulation of cellular response to stress

Organism: Rattus norvegicus
Source: Gene Ontology annotations
Aspect: biological process
Further genes annotated only to more specific terms: 518
Evidence codes: IEA electronic annotation; IMP mutant phenotype; ISO sequence orthology; ISS sequence or structural similarity

Any process that modulates the frequency, rate or extent of a cellular response to stress. Cellular response to stress is a change in state or activity of a cell (in terms of movement, secretion, enzyme production, gene expression, etc.) as a result of a stimulus indicating the organism is under stress. The stress is usually, but not necessarily, exogenous (e.g. temperature, humidity, ionizing radiation).

Genes annotated directly (8):
- Adcy8 (adenylate cyclase 8): involved in, ISS; ISO
- Coro2b (coronin 2B): acts upstream of or within, ISO
- Crhbp (corticotropin releasing hormone binding protein): involved in, ISO
- Dyrk3 (dual specificity tyrosine phosphorylation regulated kinase 3): involved in, ISS; ISO
- Hapstr1 (HUWE1 associated protein modifying stress responses): involved in, IEA; ISO
- Oprm1 (opioid receptor, mu 1): involved in, ISO
- Slc38a2 (solute carrier family 38, member 2): involved in, IEA; ISO
- Sncg (synuclein, gamma): involved in, IMP PMID:18936092

Genes annotated directly: involved in, IEA (7):
- Hyou1 (hypoxia up-regulated 1)
- Mif (macrophage migration inhibitory factor)
- Mifl2 (macrophage migration inhibitory factor like 2)
- Nfe2l1 (NFE2 like bZIP transcription factor 1)
- Nfe2l2 (NFE2 like bZIP transcription factor 2)
- Pias4 (protein inhibitor of activated STAT, 4)
- Rtel1 (regulator of telomere elongation helicase 1)

Identifier: GO:0080135
Parent terms: is a regulation of cellular process; is a regulation of response to stress
Regulates: regulates cellular response to stress
Child terms with annotated genes: regulation of DNA repair (187); regulation of DNA damage response, signal transduction by p53 class mediator (38); regulation of stress-activated protein kinase signaling cascade (48); regulation of neuron projection regeneration (49); regulation of cellular response to osmotic stress (14); negative regulation of GDF15-GFRAL signaling pathway (1); regulation of cellular response to heat (4); regulation of cellular response to hypoxia (32); regulation of cellular response to oxidative stress (37); regulation of intrinsic apoptotic signaling pathway in response to DNA damage (43); regulation of telomere maintenance in response to DNA damage (19); regulation of nitrosative stress-induced intrinsic apoptotic signaling pathway (2); regulation of response to endoplasmic reticulum stress (90); regulation of DNA damage checkpoint (17); regulation of SREBP signaling pathway (9)
